Organism: Homo sapiens
Source: CellMarker 2.0
Tissue: Serum
Condition: Ovarian Cancer

Marker genes (1):
- EPCAM (epithelial cell adhesion molecule): experiment (PMID 31097475)

Cell type: Epithelial cell, Serum, Ovarian Cancer
Cell Ontology: CL:0000066
Papers: A Microfluidic Chip Enables Isolation of Exosomes and Establishment of Their Protein Profiles and Associated Signaling Pathways in Ovarian Cancer. Cancer research 2019 (PMID 31097475)
